Organism: Homo sapiens
Source: Human Phenotype Ontology gene annotations

Genes with this phenotype in their diseases (1):
- LDHB (lactate dehydrogenase B): glycogen storage disease due to lactate dehydrogenase H-subunit deficiency (OMIM:614128)

Phenotype: Reduced circulating lactate dehydrogenase concentration
Concentration of lactate dehydrogenase in the blood circulation below the lower limit of normal.
Identifier: HP:0045041
Parent terms: is a Abnormal circulating lactate dehydrogenase concentration
